Organism: Caenorhabditis elegans
Source: WormEnrichr library GO Molecular Function AutoRIF Predicted zscore
Set type: genes predicted for the term from their co-expression with genes already linked to it

Genes (200):
aat-5, abts-3, acy-2, aex-3, aexr-3, amt-3, arcp-1, atln-2, avr-14, bug-1, C03H5.6, C26D10.6, cab-1, cah-6, cal-4, camt-1, ccb-1, cdka-1, cest-19, cha-1, cho-1, ckr-1, ckr-2, cla-1, clh-2,
clip-1, cpna-4, cpna-5, daf-37, daf-5, dgk-1, dgk-3, dgk-5, DH11.5, dmsr-1, dmsr-8, dop-1, dop-2, dop-5, drn-1, dyn-1, eat-4, egl-10, egl-2, egl-21, egl-8, exp-2, F10E7.9, F19C6.3, F20A1.4,
F20D6.8, F21D12.3, F28E10.1, F32B5.7, F54C9.7, F54G2.1, flp-1, frm-8, frpr-18, frpr-9, gar-1, gar-2, gbb-1, gbb-2, glb-24, glb-25, glc-3, glr-5, gnrr-4, gpa-3, gpa-7, gpcp-1, grk-2, H01G02.3, H10E21.5,
ida-1, ilcr-1, inx-1, jip-1, jnk-1, K05F1.6, kcc-2, kcnl-1, kcnl-3, kin-1, klp-4, klu-1, kvs-3, lev-10, lgc-39, lgc-46, lgc-50, lgc-56, lgc-58, lge-1, lim-9, lin-14, madd-4, marc-5, mec-1,
mfsd-6, mgl-2, mgl-3, mpz-1, nanp-1, nca-2, ncx-4, nep-11, nep-21, nep-26, nhr-157, nlp-13, nlp-14, nlp-8, npr-16, npr-2, npr-3, npr-7, nrsn-1, nrx-1, nssp-70, olrn-1, pde-1, pde-3, pde-4,
pdf-1, pdfr-1, pghm-1, pitp-1, plc-1, pll-1, prhg-1, ptl-1, qui-1, rab-3, rbf-1, rga-6, rgs-6, rhgf-1, rimb-1, rpy-1, sbt-1, scd-2, seb-3, shl-1, sipa-1, slo-1, slo-2, snt-1, snt-4,
srsy-2, sta-1, sue-1, sul-2, syd-1, T12A7.2, T28D6.5, tag-180, tax-6, tbc-16, tbc-8, tmc-1, tom-1, tpa-1, trk-1, trp-1, trp-2, twk-17, twk-2, twk-39, tyra-3, ubc-17, ubc-21, unc-1, unc-10,
unc-103, unc-104, unc-13, unc-17, unc-18, unc-2, unc-25, unc-31, unc-36, unc-41, unc-58, unc-64, unc-7, unc-77, unc-79, unc-80, unc-9, VM106R.1, W05H12.1, xbx-5, Y54G2A.26, ZC581.9, zig-5, ZK265.7, ZK721.3

Gene set: leak channel activity (GO:0022840)
